Phenotype: Episodic hypersomnia
Species: Homo sapiens
Database: Human Phenotype Ontology gene annotations
Description: Recurrent episodes of hypersomnia (sleeping 16 or more hours a day) over a period of days or weeks.
Identifier: HP:0007200
Synonyms: Idiopathic hypersomnia; Recurrent hypersomnia
Parent terms: is a Excessive daytime somnolence

Genes with this phenotype in their diseases (1):
- TRANK1 (tetratricopeptide repeat and ankyrin repeat containing 1): Kleine-Levin syndrome (ORPHA:33543, very frequent)
